Organism: Homo sapiens
Source: DIANA-TarBase v9

Targets supported by Chimeric fragments (1):
- FBXL3 (F-box and leucine rich repeat protein 3)

Targets supported by Chimeric fragments, HITS-CLIP (1):
RCN2

Targets supported by HITS-CLIP (554):
AASDH, ABCA1, ABI2, ABLIM3, ACTR2, ADCY1, ADGRB3, ADSL, AFG3L2, AKAP11, AKAP13, ANAPC2, ANGEL1, ANK3, ANKRD13A, ANKRD17, ANKRD40, ANXA7, AP1G1, AP2B1, AP3M2, APC, ARB2A, ARFGEF1, ARGLU1,
ARHGAP29, ARHGAP32, ARHGEF9, ARID1B, ARID2, ARL8B, ARMC1, ARPP19, ARRDC3, ASCC3, ASH1L, ATAD2B, ATF2, ATL2, ATP1A1, ATP2B1, ATP6AP2, ATP6V1G1, ATRX, AUH, BACH2, BAZ2B, BCL2, BIRC6, BLTP1,
BMERB1, BMPR1B, BRD10, BRD2, BRD4, BRWD1, BTAF1, BTG2, BZW2, C5orf24, CA10, CADM2, CADPS2, CAMK1D, CAMK1G, CAMK2G, CAMTA2, CAND1, CAP2, CAPZA1, CBX5, CCDC50, CCNY, CCP110, CCSAP,
CCT6A, CDC27, CDC42BPB, CDH1, CDH20, CDK14, CDK6, CELF1, CERS6, CFAP44, CFAP97, CFL2, CHL1, CHMP2B, CIT, CLPTM1L, CMC2, CNEP1R1, CNOT1, CNTN1, COL11A1, COL12A1, CPD, CROT, CRY2,
CRYZ, CS, CSMD1, CSNK2A2, CTNNAL1, CTNNB1, CTSC, DAPK1, DCLK2, DCUN1D1, DDX5, DENND4C, DENND6A, DERA, DET1, DGUOK, DHX36, DIS3, DIXDC1, DMXL2, DNAJC10, DNAJC21, DNAJC6, DOCK10, DPP6,
DPY19L4, DYNC1H1, DYRK1A, DYRK2, E2F6, EDIL3, EEA1, EFR3B, EIF3J, EIF4A2, EIF4G1, ELAPOR1, EMC2, EML4, ENPP2, ENSG00000173867, ENSG00000256500, ENSG00000282034, ENSG00000283761, ENSG00000284431, ENSG00000285827, ENSG00000288721, EP300, EPHA5, EPHA6,
ERH, ERICH3, ERO1A, ESRRG, EXOC1, EXTL3, FAM168A, FAM168B, FAM169A, FAM199X, FAM47E-STBD1, FAT1, FAT3, FBXW8, FEM1C, FGD4, FGF14, FKBP5, FLRT2, FLT1, FNDC3A, FOXK2, FOXP2, FZD3, FZD4,
G3BP2, GAB1, GALNT7, GAN, GAS7, GBF1, GCC2, GFPT1, GLRA2, GMFB, GOLGA4, GOLGB1, GORASP2, GOT2, GPBP1, GPR26, GRHL1, GTF2H5, GTF3C4, GTPBP2, H2AC7, HDAC3, HDHD2, HECTD1, HECTD4,
HELZ, HERC1, HERC4, HIC2, HIKESHI, HIPK2, HIPK3, HIVEP2, HNRNPA2B1, HNRNPD, HNRNPH3, HNRNPUL1, HOOK3, HSD17B12, HSPA12A, HSPA4, IKZF2, IKZF5, IL17RA, ILRUN, INTS13, INTS14, IPO7, IRAG1, IRF2BPL,
ITGAV, JAG1, JAK1, JAK2, JMY, JPH4, KBTBD2, KDM1A, KIAA0513, KIAA1217, KIF5C, KITLG, KLF7, KLHL29, KMT2A, KPNA1, KPNA3, KPNA4, KRAS, LEMD3, LLPH, LMAN1, LMBRD2, LMO4, LRCH3,
LRRK2, LUM, MACF1, MAP1B, MAP2, MAP2K1, MAP3K2, MAP3K5, MAP7, MAPK9, MARCHF1, MARCKS, MBIP, MBNL1, MBNL2, MED12, MED13, MED8, MEIS3, METTL2A, MFSD8, MIDEAS, MON2, MPRIP, MRPL3,
MSI2, MSL1, MTF2, MTMR12, MTO1, MTUS1, MYC, MYCBP2, MYLK, MYO5A, MYOM1, MYPN, NANS, NAV3, NBEAL1, NBPF20, NBR1, NCAPG, NCOA3, NCOA4, NDUFS4, NEDD4L, NEFH, NEK4, NELL2,
NEO1, NIBAN1, NIPBL, NIPSNAP2, NKRF, NNT, NPM1, NR3C1, NRXN1, NTRK3, NUP133, NUP58, NVL, ORC4, OXSR1, PAFAH1B1, PANK1, PANK3, PANX1, PAPSS1, PARP8, PCDH7, PCDHA3, PCDHGA7, PCGF3,
PCID2, PCLO, PCSK7, PDCD4, PDCD6IP, PDK1, PDS5B, PDZD8, PEBP1, PFKM, PFN2, PGM2L1, PGPEP1, PHC3, PHF3, PHIP, PHLPP1, PI4KB, PICALM, PIGO, PITPNB, PKD2, PKP4, PLAA, PLCL1,
PLD2, PLEKHA1, PLEKHB1, PLN, PLXNA2, PNN, POLR3C, PPFIA2, PPIL2, PPME1, PPP1R12A, PPP2R1A, PPP2R5E, PPP3CC, PPP4R3A, PPT1, PRDX1, PREPL, PRRC2B, PRRC2C, PSIP1, PSMC2, PTBP2, PTBP3, PTGS2,
PTPN3, QKI, RAB1A, RAB21, RAB22A, RAB30, RAB32, RALGAPA1, RALYL, RAP1GDS1, RAPGEF5, RBBP7, RBM12B, RBM22, RBM4, RDH14, REEP1, RGS17, RGS8, RMI1, RNF11, RNF114, RNF121, RNF139, RNF14,
RNF145, RNF146, RNF19A, RNF44, ROBO1, RPAP1, RPL13, RPN1, RRAGB, RRM1, RTN2, RYR2, SAMD8, SAXO6, SCAPER, SCN1A, SCN2A, SCN3A, SEC16A, SEC62, SEH1L, SEMA6A, SEPTIN7, SERINC1, SEZ6L2,
SF3B3, SH3BGRL2, SH3KBP1, SHOC2, SIAH1, SKI, SLC12A2, SLC16A4, SLC1A1, SLC30A4, SLC31A1, SLC39A6, SLC5A3, SLC71A1, SLCO1A2, SLF2, SMARCA4, SMC4, SMCHD1, SMG5, SNAP91, SNX25, SORL1, SORT1, SOS2,
SOX4, SOX5, SOX6, SP3, SPIN1, SRCAP, SRP54, STAM2, STAU2, STBD1, STC1, STRN, STX12, STXBP5, SUZ12, SYNCRIP, SYNE1, SYNJ1, SYT4, TAFA1, TBC1D1, TBL1X, TCEAL8, TET3, TFAM,
TGDS, TGFB2, TIGD1, TIMM9, TMEM132B, TMEM170A, TMEM47, TMLHE, TNKS, TOMM20, TOR1AIP1, TOR1B, TOX3, TRA2B, TRIM2, TRIM24, TRIM33, TRIO, TRPM3, TRPM7, TTN, TUG1, TWF1, TXLNG, U2SURP,
UBAP1, UBE2E1, UBE2H, UBE2K, UBE2Q2, UBE2QL1, UBE2V2, UBE3C, UBOX5, UBR3, UCHL3, UFM1, UGCG, UGP2, UNC13C, UQCC3, USP36, USP49, USP9Y, UTP20, VAMP2, VCPIP1, VEZT, VIM, VPS26A,
VPS35, VPS36, WDFY3, WDR19, WDR44, WNK1, WNK3, WWC1, XKR4, XRCC5, XRN1, YOD1, YWHAZ, YY1, ZBTB18, ZBTB41, ZBTB7A, ZC3H15, ZDHHC16, ZDHHC2, ZDHHC21, ZEB2, ZHX1, ZNF106, ZNF451,
ZNF85, ZNHIT6, ZNRF2, ZZEF1

Targets supported by PAR-CLIP (6):
ADGRL2, GFM2, LDB1, SAMD9, SKOR2, TTLL5

Targets supported by qCLASH (1):
- SNX27 (sorting nexin 27)

microRNA: hsa-miR-499a-5p
